Organism: Homo sapiens
Source: ChEA3 tissue library, osteoblast
Content: genes co-expressed with the factor in samples of this tissue

Co-expressed genes (300):
ZNF174, DCAF1, PARS2, UBN1, SMG8, EAF1, MUL1, BFAR, TRIM68, ZDHHC5, MIEF1, NUDCD3, DENND5A, ZBTB49, UBC, SLC39A14, TMEM185B, RPTOR, CERS2, DNAJB1, ZNRF3, GTF3C1, KCTD2, ASTE1, ZBTB39,
ZSCAN32, EARS2, TAF4B, ATG16L1, KLHL21, ZNF777, CNNM4, TRIM27, SMCR8, DNAJB12, ZNF629, INTS5, KAT5, GCN1, FKBP15, KAT14, ATP5MF-PTCD1, COX10, NRF1, RBBP5, VIPAS39, ZNF646, AC009014.3, IST1, ZSWIM3,
TBC1D14, ZNF416, FAF2, LARS2, DOLK, ARFGAP2, TSC22D1, ABCF2, UBE2Z, ELMO2, LYSMD1, SDAD1, PPP1R10, NRBP1, SRXN1, CCNT1, ZNF473, FASTKD5, HSPA1A, MAFG, ZNF24, WDCP, BRD2, LIF, CHST1,
ZNF282, KRTAP13-2, KDM5C, AC114814.2, CDK12, PRDM4, STRIP1, GPATCH1, ZNF155, TMEM86A, CASKIN2, AC009313.2, EP300, DCAF12, USP28, HSPA7, SH3PXD2B, CHD8, AC016831.5, AK4P6, OR4P1P, RP11-1094M14.1, RP11-266I3.8, RP11-3J11.1, RP11-497J7.1,
RP11-640A1.4, RPL39P33, ZNF57, PITRM1, KDM4A, NAF1, RP11-349G13.2, CTRB2, HSPA6, ZNF142, CH507-9B2.1, ZNF687, ITPRIP, BRIX1P1, KRTAP4-2, PSKH2, RP11-21G20.4, ZNF551, ATXN7L3B, FBH1, GPR68, EPS15L1, RPL7P53, IL1RN, ZNF304,
PMS2, GSPT2, RPL7L1P12, AAR2, GCC1, ZNF597, RP11-410C4.1, ZNF879, HIRA, JARID2, C9orf72, FAM53B, OSBP, SPECC1L, ASB7, OPN1MW2, TMEM115, TRIM16, COPA, ZNF263, KRTAP9-12P, SSU72P6, NDUFAF4P2, XPO5, RP11-160C18.4,
FOXK2, CAPRIN1, ZFP37, SLC26A9, LRRC41, AC002075.3, SETDB1, WDR82, WNT5A, BSDC1, HMG20A, AREL1, TIGD6, AC055876.1, RPS3AP15, ZNF408, PIGO, PTDSS1, CHST10, RPL23AP53, HSPA8, GPR84, SLC16A6, POLR1A, DNAJC14,
IGHMBP2, PLPP6, AC017104.4, ZNF613, GTF3C4, RTL6, SLC25A44, PHF8, SMO, EXOC7, PIP4K2C, C2orf42, DCAF4, PHAF1, BRPF1, SH3BP4, XPO7, RP11-787D11.1, ZBED4, TNFRSF10A, CTC-260E6.2, POGK, BBS12, MAML1, TOMM70,
ABR, OR5AU1, ATG9A, ICE1, MORC2, TRIM32, GEMIN5, VPS18, SMG5, PTPN9, AFG3L2, MMP12, HEATR1, UBE2O, TMEM164, TADA2B, ZNF134, TBL2, DDX31, MCL1, BMP2, ZNF132, GADD45G, DNAJC5, URGCP,
CTD-2515C13.1, ELOA, RP11-611O2.3, ABHD17B, ZNF609, RP11-569G9.7, VPS37C, TNPO3, TRPC4AP, CCR1, EEF1A1P39, G3BP2, LMTK2, CTB-79E8.3, SURF4, KRT8P23, CFHR2, YTHDF2, NMT1, ATXN7L3, RNF40, TEX55, DNAJC11, POMGNT2, CHD4,
ACVR1, HSPA1B, MFSD2A, ARHGAP39, DUTP5, CYMP, CSNK2A1, PHC2, AKR1C1, ALG1, TMBIM1, FMNL3, PANX1, PGD, FBXO30, FOXJ3, SND1, PUM2, OSCP1, SLC61A1, AMIGO1, ZSCAN12, USP22, NSD1, NCOA5,
FAM193A, ABTB3, ARC, RIOX1, DGAT1, TNFRSF1B, GML, AMBRA1, RBM15B, AL022067.1, LL0YNC03-29C1.1, PREX1, HCG4P8, SMAD1, DCP1B, RLN3, LSG1, SRC, SART3, DHX8, ZNF112, ATG13, ATXN1L, C19orf44, ZNF14

Transcription factor: ZNF317 (zinc finger protein 317)
